SCHIZOPHRENIA X SEX INTERACTION
Homo sapiens, Enrichr library GWAS Catalog 2025

Set type: genes mapped to variants associated with a trait
Resource: https://www.ebi.ac.uk/gwas

Genes (37):
CD207, SYBU, MINDY2, IGFBP7, PRDM2, SMARCA1, BORCS8-MEF2B, GNA12, NAV3, SPSB4, GALNT5, NDUFS4, SEPHS1, COLEC12, MOCOS, TCIM, BEND7, PI16, ACTRT1, ABCA9, CCBE1, ANKFY1, REG3G, C1D, SLTM,
FAR1, ABCA6, UNC93B1, DSCAM, ANKRD30A, IDO2, MEF2B, PMAIP1, OTOL1, KAZN, DLG2, SH3BP4
